Organism: Caenorhabditis elegans
Source: Gene Ontology annotations
Aspect: molecular function
Evidence codes: ISS sequence or structural similarity; NAS non-traceable author statement

Genes annotated directly (3):
- acr-15: enables, ISS PMID:11967372
- cup-4: enables, NAS PMID:15936276
- acr-11: enables, ISS PMID:11967372

Further genes annotated to more specific terms (4):
gar-1, gar-2, goa-1, gar-3

GO term: acetylcholine receptor activity
Combining with an acetylcholine receptor ligand and transmitting the signal from one side of the membrane to the other to initiate a change in cell activity.
Identifier: GO:0015464
Parent terms: is a transmembrane signaling receptor activity; is a postsynaptic neurotransmitter receptor activity
Child terms with annotated genes: G protein-coupled acetylcholine receptor activity (4)
